# chorioamnionitis

Organism: Rattus norvegicus
Source: Rat Genome Database disease ontology annotations
Evidence codes: ISO sequence orthology

A placenta disease that is an inflammation of the fetal membranes (amnion and chorion) due to a bacterial infection.

Genes annotated directly (10):
- Tnf (tumor necrosis factor): severity, ISO PMID:15128916
- Il1a (interleukin 1 alpha): ISO from CTD PMID:21493953
- Lta (lymphotoxin alpha): severity, ISO PMID:15128916
- Ager (advanced glycosylation end product-specific receptor): ISO PMID:22578261
- Il6 (interleukin 6): ISO PMID:15547537; ISO PMID:25011638; ISO PMID:25687566
- Tgfb1 (transforming growth factor, beta 1): severity, ISO PMID:19332995
- Trem1 (triggering receptor expressed on myeloid cells 1): ISO PMID:19591072
- Mbl2 (mannose binding lectin 2): susceptibility, ISO PMID:15723707
- Mmp9 (matrix metallopeptidase 9): severity, ISO PMID:12712078
- Fas (Fas cell surface death receptor): ISO PMID:12700199

Shown not to apply (1):
- Tnf : no association, ISO PMID:15128916

Identifier: DOID:0050697
Synonyms: amnionitides; amnionitis; chorioamnionitides
Parent terms: is a placenta disease; is a Fetal Diseases; is a Fetal Membranes, Premature Rupture
